Organism: Mus musculus
Source: singleCellBase
Tissue: Colon

Markers, PMID 31375632 (1):
- Itgam (integrin alpha M)

Cell type: Myeloid cells, Colon
Papers: Immuno-PET identifies the myeloid compartment as a key contributor to the outcome of the antitumor response under PD-1 blockade
